Organism: Mus musculus
Source: singleCellBase
Tissue: Embryonic stem cells

Markers, PMID 31590918 (3):
- Nanog (Nanog homeobox)
- Pou5f1 (POU domain, class 5, transcription factor 1)
- Zfp42 (zinc finger protein 42)

Cell type: Pluripotency cells, Embryonic stem cells
Papers: Single-cell RNA-seq analysis of Mesp1-induced skeletal myogenic development
